# chromatin binding (GO:0003682) (part 2 of 2)

Organism: Homo sapiens
Source: miEAA, GO Annotations indirect mature

microRNAs, continued:
hsa-miR-4718 hsa-miR-4719 hsa-miR-4720-3p hsa-miR-4720-5p hsa-miR-4721 hsa-miR-4722-3p hsa-miR-4722-5p hsa-miR-4723-3p hsa-miR-4723-5p hsa-miR-4724-5p hsa-miR-4725-3p hsa-miR-4725-5p hsa-miR-4726-3p hsa-miR-4726-5p hsa-miR-4727-3p hsa-miR-4727-5p hsa-miR-4728-3p hsa-miR-4728-5p hsa-miR-4729 hsa-miR-4731-5p hsa-miR-4732-3p hsa-miR-4732-5p hsa-miR-4733-3p hsa-miR-4733-5p hsa-miR-4734
hsa-miR-4735-5p hsa-miR-4736 hsa-miR-4738-3p hsa-miR-4738-5p hsa-miR-4739 hsa-miR-4740-5p hsa-miR-4741 hsa-miR-4742-3p hsa-miR-4742-5p hsa-miR-4743-3p hsa-miR-4743-5p hsa-miR-4744 hsa-miR-4745-3p hsa-miR-4745-5p hsa-miR-4747-3p hsa-miR-4747-5p hsa-miR-4748 hsa-miR-4749-3p hsa-miR-4749-5p hsa-miR-4750-3p hsa-miR-4752 hsa-miR-4753-3p hsa-miR-4753-5p hsa-miR-4755-3p hsa-miR-4755-5p
hsa-miR-4756-3p hsa-miR-4756-5p hsa-miR-4757-5p hsa-miR-4758-3p hsa-miR-4758-5p hsa-miR-4759 hsa-miR-4760-3p hsa-miR-4761-3p hsa-miR-4761-5p hsa-miR-4762-3p hsa-miR-4762-5p hsa-miR-4763-3p hsa-miR-4764-3p hsa-miR-4764-5p hsa-miR-4765 hsa-miR-4766-3p hsa-miR-4766-5p hsa-miR-4767 hsa-miR-4768-3p hsa-miR-4768-5p hsa-miR-4769-3p hsa-miR-4769-5p hsa-miR-4770 hsa-miR-4771 hsa-miR-4772-3p
hsa-miR-4772-5p hsa-miR-4773 hsa-miR-4774-3p hsa-miR-4774-5p hsa-miR-4775 hsa-miR-4776-3p hsa-miR-4777-3p hsa-miR-4778-3p hsa-miR-4779 hsa-miR-4780 hsa-miR-4781-3p hsa-miR-4781-5p hsa-miR-4782-3p hsa-miR-4784 hsa-miR-4786-3p hsa-miR-4786-5p hsa-miR-4787-5p hsa-miR-4789-3p hsa-miR-4789-5p hsa-miR-4790-3p hsa-miR-4790-5p hsa-miR-4791 hsa-miR-4793-3p hsa-miR-4793-5p hsa-miR-4794
hsa-miR-4795-3p hsa-miR-4795-5p hsa-miR-4796-3p hsa-miR-4797-3p hsa-miR-4797-5p hsa-miR-4798-3p hsa-miR-4798-5p hsa-miR-4799-3p hsa-miR-4799-5p hsa-miR-4800-5p hsa-miR-4802-3p hsa-miR-4802-5p hsa-miR-4803 hsa-miR-4804-3p hsa-miR-483-3p hsa-miR-483-5p hsa-miR-484 hsa-miR-485-3p hsa-miR-485-5p hsa-miR-486-3p hsa-miR-486-5p hsa-miR-487a-3p hsa-miR-488-3p hsa-miR-488-5p hsa-miR-489-3p
hsa-miR-490-3p hsa-miR-490-5p hsa-miR-491-3p hsa-miR-491-5p hsa-miR-493-3p hsa-miR-493-5p hsa-miR-494-3p hsa-miR-495-3p hsa-miR-495-5p hsa-miR-496 hsa-miR-497-3p hsa-miR-497-5p hsa-miR-498-5p hsa-miR-4999-5p hsa-miR-499a-3p hsa-miR-499a-5p hsa-miR-499b-3p hsa-miR-5000-3p hsa-miR-5000-5p hsa-miR-5001-5p hsa-miR-5002-5p hsa-miR-5003-3p hsa-miR-5003-5p hsa-miR-5004-5p hsa-miR-5006-3p
hsa-miR-5006-5p hsa-miR-5007-3p hsa-miR-5007-5p hsa-miR-5008-3p hsa-miR-5008-5p hsa-miR-5009-3p hsa-miR-5009-5p hsa-miR-500a-3p hsa-miR-500a-5p hsa-miR-500b-3p hsa-miR-500b-5p hsa-miR-501-5p hsa-miR-5010-3p hsa-miR-5010-5p hsa-miR-5011-5p hsa-miR-502-3p hsa-miR-502-5p hsa-miR-503-3p hsa-miR-503-5p hsa-miR-504-3p hsa-miR-504-5p hsa-miR-5047 hsa-miR-505-3p hsa-miR-505-5p hsa-miR-506-3p
hsa-miR-506-5p hsa-miR-507 hsa-miR-508-5p hsa-miR-5088-5p hsa-miR-5089-3p hsa-miR-5089-5p hsa-miR-509-3-5p hsa-miR-509-3p hsa-miR-509-5p hsa-miR-5093 hsa-miR-5094 hsa-miR-510-3p hsa-miR-510-5p hsa-miR-5100 hsa-miR-511-3p hsa-miR-511-5p hsa-miR-512-3p hsa-miR-512-5p hsa-miR-513a-3p hsa-miR-513a-5p hsa-miR-513b-3p hsa-miR-513b-5p hsa-miR-513c-3p hsa-miR-513c-5p hsa-miR-514a-3p
hsa-miR-514a-5p hsa-miR-514b-3p hsa-miR-514b-5p hsa-miR-515-3p hsa-miR-515-5p hsa-miR-516a-3p hsa-miR-516b-3p hsa-miR-516b-5p hsa-miR-517-5p hsa-miR-517a-3p hsa-miR-517b-3p hsa-miR-517c-3p hsa-miR-5186 hsa-miR-5187-5p hsa-miR-5189-3p hsa-miR-5189-5p hsa-miR-518a-5p hsa-miR-518c-3p hsa-miR-518d-5p hsa-miR-518e-5p hsa-miR-518f-5p hsa-miR-5190 hsa-miR-5191 hsa-miR-5192 hsa-miR-5193
hsa-miR-5194 hsa-miR-5195-3p hsa-miR-5196-3p hsa-miR-5196-5p hsa-miR-5197-3p hsa-miR-5197-5p hsa-miR-519a-3p hsa-miR-519a-5p hsa-miR-519b-3p hsa-miR-519b-5p hsa-miR-519c-3p hsa-miR-519c-5p hsa-miR-519d-3p hsa-miR-519d-5p hsa-miR-519e-3p hsa-miR-519e-5p hsa-miR-520a-3p hsa-miR-520a-5p hsa-miR-520b-3p hsa-miR-520c-3p hsa-miR-520c-5p hsa-miR-520d-3p hsa-miR-520d-5p hsa-miR-520e-3p hsa-miR-520f-3p
hsa-miR-520f-5p hsa-miR-520g-3p hsa-miR-520g-5p hsa-miR-520h hsa-miR-521 hsa-miR-522-5p hsa-miR-523-5p hsa-miR-524-5p hsa-miR-525-5p hsa-miR-526a-5p hsa-miR-526b-3p hsa-miR-526b-5p hsa-miR-527 hsa-miR-532-3p hsa-miR-532-5p hsa-miR-539-3p hsa-miR-539-5p hsa-miR-541-3p hsa-miR-541-5p hsa-miR-542-3p hsa-miR-542-5p hsa-miR-543 hsa-miR-544a hsa-miR-544b hsa-miR-545-3p
hsa-miR-545-5p hsa-miR-548a-3p hsa-miR-548a-5p hsa-miR-548aa hsa-miR-548ab hsa-miR-548ac hsa-miR-548ad-3p hsa-miR-548ad-5p hsa-miR-548ae-3p hsa-miR-548ae-5p hsa-miR-548ag hsa-miR-548ah-3p hsa-miR-548ah-5p hsa-miR-548ai hsa-miR-548aj-3p hsa-miR-548aj-5p hsa-miR-548ak hsa-miR-548am-3p hsa-miR-548am-5p hsa-miR-548an hsa-miR-548ao-3p hsa-miR-548ao-5p hsa-miR-548ap-3p hsa-miR-548ap-5p hsa-miR-548aq-3p
hsa-miR-548aq-5p hsa-miR-548ar-3p hsa-miR-548ar-5p hsa-miR-548as-3p hsa-miR-548as-5p hsa-miR-548at-3p hsa-miR-548at-5p hsa-miR-548au-3p hsa-miR-548au-5p hsa-miR-548av-3p hsa-miR-548av-5p hsa-miR-548aw hsa-miR-548ax hsa-miR-548ay-3p hsa-miR-548ay-5p hsa-miR-548az-3p hsa-miR-548az-5p hsa-miR-548b-3p hsa-miR-548b-5p hsa-miR-548ba hsa-miR-548bb-3p hsa-miR-548bb-5p hsa-miR-548c-3p hsa-miR-548c-5p hsa-miR-548d-3p
hsa-miR-548d-5p hsa-miR-548e-3p hsa-miR-548e-5p hsa-miR-548f-3p hsa-miR-548f-5p hsa-miR-548g-3p hsa-miR-548g-5p hsa-miR-548h-3p hsa-miR-548h-5p hsa-miR-548i hsa-miR-548j-3p hsa-miR-548j-5p hsa-miR-548k hsa-miR-548l hsa-miR-548m hsa-miR-548n hsa-miR-548o-3p hsa-miR-548o-5p hsa-miR-548p hsa-miR-548q hsa-miR-548s hsa-miR-548t-3p hsa-miR-548t-5p hsa-miR-548u hsa-miR-548v
hsa-miR-548w hsa-miR-548x-3p hsa-miR-548x-5p hsa-miR-548y hsa-miR-548z hsa-miR-549a-3p hsa-miR-550a-3-5p hsa-miR-550a-5p hsa-miR-550b-2-5p hsa-miR-550b-3p hsa-miR-551b-3p hsa-miR-551b-5p hsa-miR-552-3p hsa-miR-552-5p hsa-miR-554 hsa-miR-555 hsa-miR-556-5p hsa-miR-557 hsa-miR-5571-3p hsa-miR-5571-5p hsa-miR-5579-3p hsa-miR-558 hsa-miR-5580-3p hsa-miR-5580-5p hsa-miR-5581-3p
hsa-miR-5581-5p hsa-miR-5582-3p hsa-miR-5582-5p hsa-miR-5583-3p hsa-miR-5583-5p hsa-miR-5584-5p hsa-miR-5585-3p hsa-miR-5585-5p hsa-miR-5586-3p hsa-miR-5586-5p hsa-miR-5587-3p hsa-miR-5587-5p hsa-miR-5588-3p hsa-miR-5588-5p hsa-miR-5589-3p hsa-miR-5589-5p hsa-miR-559 hsa-miR-5590-3p hsa-miR-5590-5p hsa-miR-5591-3p hsa-miR-5591-5p hsa-miR-561-3p hsa-miR-561-5p hsa-miR-562 hsa-miR-564
hsa-miR-567 hsa-miR-5680 hsa-miR-5681a hsa-miR-5681b hsa-miR-5682 hsa-miR-5683 hsa-miR-5684 hsa-miR-5685 hsa-miR-5688 hsa-miR-5689 hsa-miR-569 hsa-miR-5690 hsa-miR-5691 hsa-miR-5692a hsa-miR-5692b hsa-miR-5692c hsa-miR-5693 hsa-miR-5694 hsa-miR-5695 hsa-miR-5696 hsa-miR-5697 hsa-miR-5698 hsa-miR-5699-3p hsa-miR-5699-5p hsa-miR-570-3p
hsa-miR-570-5p hsa-miR-5700 hsa-miR-5702 hsa-miR-5703 hsa-miR-5704 hsa-miR-571 hsa-miR-573 hsa-miR-574-3p hsa-miR-574-5p hsa-miR-575 hsa-miR-576-3p hsa-miR-576-5p hsa-miR-577 hsa-miR-578 hsa-miR-5787 hsa-miR-579-3p hsa-miR-580-3p hsa-miR-580-5p hsa-miR-581 hsa-miR-582-5p hsa-miR-583 hsa-miR-584-3p hsa-miR-585-3p hsa-miR-585-5p hsa-miR-586
hsa-miR-587 hsa-miR-588 hsa-miR-589-3p hsa-miR-590-3p hsa-miR-591 hsa-miR-592 hsa-miR-593-3p hsa-miR-593-5p hsa-miR-595 hsa-miR-597-3p hsa-miR-597-5p hsa-miR-598-3p hsa-miR-599 hsa-miR-601 hsa-miR-602 hsa-miR-603 hsa-miR-604 hsa-miR-605-3p hsa-miR-605-5p hsa-miR-6069 hsa-miR-607 hsa-miR-6071 hsa-miR-6073 hsa-miR-6074 hsa-miR-6077
hsa-miR-6079 hsa-miR-608 hsa-miR-6080 hsa-miR-6081 hsa-miR-6083 hsa-miR-6085 hsa-miR-6086 hsa-miR-6088 hsa-miR-6089 hsa-miR-609 hsa-miR-6090 hsa-miR-610 hsa-miR-612 hsa-miR-6124 hsa-miR-6126 hsa-miR-6127 hsa-miR-6128 hsa-miR-6129 hsa-miR-613 hsa-miR-6130 hsa-miR-6131 hsa-miR-6132 hsa-miR-6133 hsa-miR-6134 hsa-miR-615-3p
hsa-miR-616-5p hsa-miR-6165 hsa-miR-617 hsa-miR-618 hsa-miR-619-3p hsa-miR-619-5p hsa-miR-620 hsa-miR-622 hsa-miR-623 hsa-miR-624-3p hsa-miR-625-5p hsa-miR-626 hsa-miR-627-3p hsa-miR-627-5p hsa-miR-628-3p hsa-miR-628-5p hsa-miR-629-3p hsa-miR-631 hsa-miR-633 hsa-miR-635 hsa-miR-636 hsa-miR-637 hsa-miR-638 hsa-miR-640 hsa-miR-641
hsa-miR-642a-3p hsa-miR-642a-5p hsa-miR-642b-3p hsa-miR-642b-5p hsa-miR-644a hsa-miR-646 hsa-miR-647 hsa-miR-648 hsa-miR-649 hsa-miR-6499-3p hsa-miR-6499-5p hsa-miR-650 hsa-miR-6500-3p hsa-miR-6501-3p hsa-miR-6501-5p hsa-miR-6502-3p hsa-miR-6502-5p hsa-miR-6503-5p hsa-miR-6504-3p hsa-miR-6504-5p hsa-miR-6505-3p hsa-miR-6505-5p hsa-miR-6506-5p hsa-miR-6507-3p hsa-miR-6508-3p
hsa-miR-6509-3p hsa-miR-6509-5p hsa-miR-651-3p hsa-miR-6510-3p hsa-miR-6510-5p hsa-miR-6511a-5p hsa-miR-6511b-5p hsa-miR-6512-3p hsa-miR-6512-5p hsa-miR-6513-3p hsa-miR-6513-5p hsa-miR-6514-3p hsa-miR-6514-5p hsa-miR-6515-3p hsa-miR-6515-5p hsa-miR-6516-3p hsa-miR-6516-5p hsa-miR-652-3p hsa-miR-653-5p hsa-miR-654-3p hsa-miR-654-5p hsa-miR-655-3p hsa-miR-655-5p hsa-miR-656-3p hsa-miR-656-5p
hsa-miR-657 hsa-miR-658 hsa-miR-659-3p hsa-miR-659-5p hsa-miR-660-3p hsa-miR-660-5p hsa-miR-661 hsa-miR-663a hsa-miR-663b hsa-miR-664a-3p hsa-miR-664a-5p hsa-miR-664b-3p hsa-miR-664b-5p hsa-miR-665 hsa-miR-668-3p hsa-miR-668-5p hsa-miR-670-3p hsa-miR-670-5p hsa-miR-671-3p hsa-miR-671-5p hsa-miR-6715a-3p hsa-miR-6715b-3p hsa-miR-6715b-5p hsa-miR-6716-5p hsa-miR-6719-3p
hsa-miR-6720-3p hsa-miR-6720-5p hsa-miR-6721-5p hsa-miR-6722-3p hsa-miR-6722-5p hsa-miR-6724-5p hsa-miR-6726-5p hsa-miR-6727-3p hsa-miR-6728-5p hsa-miR-6729-3p hsa-miR-6730-3p hsa-miR-6730-5p hsa-miR-6731-3p hsa-miR-6731-5p hsa-miR-6732-3p hsa-miR-6732-5p hsa-miR-6733-3p hsa-miR-6733-5p hsa-miR-6734-3p hsa-miR-6734-5p hsa-miR-6735-3p hsa-miR-6735-5p hsa-miR-6736-3p hsa-miR-6737-3p hsa-miR-6737-5p
hsa-miR-6738-3p hsa-miR-6738-5p hsa-miR-6739-3p hsa-miR-6739-5p hsa-miR-6741-3p hsa-miR-6741-5p hsa-miR-6742-3p hsa-miR-6742-5p hsa-miR-6743-5p hsa-miR-6744-3p hsa-miR-6744-5p hsa-miR-6745 hsa-miR-6746-3p hsa-miR-6746-5p hsa-miR-6747-3p hsa-miR-6747-5p hsa-miR-6748-5p hsa-miR-6749-3p hsa-miR-675-3p hsa-miR-6750-3p hsa-miR-6750-5p hsa-miR-6751-3p hsa-miR-6751-5p hsa-miR-6752-3p hsa-miR-6752-5p
hsa-miR-6753-5p hsa-miR-6754-3p hsa-miR-6754-5p hsa-miR-6755-5p hsa-miR-6756-3p hsa-miR-6756-5p hsa-miR-6757-3p hsa-miR-6757-5p hsa-miR-6758-5p hsa-miR-6759-5p hsa-miR-676-5p hsa-miR-6760-5p hsa-miR-6762-3p hsa-miR-6762-5p hsa-miR-6763-5p hsa-miR-6764-3p hsa-miR-6764-5p hsa-miR-6765-3p hsa-miR-6765-5p hsa-miR-6766-3p hsa-miR-6766-5p hsa-miR-6767-3p hsa-miR-6767-5p hsa-miR-6768-3p hsa-miR-6768-5p
hsa-miR-6769a-3p hsa-miR-6769a-5p hsa-miR-6769b-3p hsa-miR-6769b-5p hsa-miR-6770-5p hsa-miR-6771-3p hsa-miR-6771-5p hsa-miR-6772-3p hsa-miR-6772-5p hsa-miR-6773-3p hsa-miR-6773-5p hsa-miR-6774-5p hsa-miR-6776-3p hsa-miR-6776-5p hsa-miR-6777-3p hsa-miR-6777-5p hsa-miR-6778-3p hsa-miR-6778-5p hsa-miR-6779-3p hsa-miR-6779-5p hsa-miR-6780a-3p hsa-miR-6780a-5p hsa-miR-6780b-3p hsa-miR-6780b-5p hsa-miR-6781-3p
hsa-miR-6781-5p hsa-miR-6782-3p hsa-miR-6782-5p hsa-miR-6783-3p hsa-miR-6783-5p hsa-miR-6784-3p hsa-miR-6785-5p hsa-miR-6786-3p hsa-miR-6787-3p hsa-miR-6787-5p hsa-miR-6788-5p hsa-miR-6789-5p hsa-miR-6790-3p hsa-miR-6790-5p hsa-miR-6791-3p hsa-miR-6792-3p hsa-miR-6792-5p hsa-miR-6793-3p hsa-miR-6793-5p hsa-miR-6794-3p hsa-miR-6794-5p hsa-miR-6795-3p hsa-miR-6795-5p hsa-miR-6796-3p hsa-miR-6796-5p
hsa-miR-6797-5p hsa-miR-6798-5p hsa-miR-6799-3p hsa-miR-6799-5p hsa-miR-6800-3p hsa-miR-6800-5p hsa-miR-6801-3p hsa-miR-6801-5p hsa-miR-6802-3p hsa-miR-6803-5p hsa-miR-6804-3p hsa-miR-6804-5p hsa-miR-6805-3p hsa-miR-6805-5p hsa-miR-6806-3p hsa-miR-6807-3p hsa-miR-6807-5p hsa-miR-6808-5p hsa-miR-6809-3p hsa-miR-6809-5p hsa-miR-6810-3p hsa-miR-6810-5p hsa-miR-6811-3p hsa-miR-6811-5p hsa-miR-6812-5p
hsa-miR-6813-3p hsa-miR-6813-5p hsa-miR-6814-5p hsa-miR-6815-3p hsa-miR-6815-5p hsa-miR-6816-3p hsa-miR-6816-5p hsa-miR-6817-3p hsa-miR-6817-5p hsa-miR-6818-3p hsa-miR-6818-5p hsa-miR-6819-3p hsa-miR-6819-5p hsa-miR-6820-3p hsa-miR-6820-5p hsa-miR-6821-3p hsa-miR-6822-5p hsa-miR-6823-5p hsa-miR-6824-3p hsa-miR-6824-5p hsa-miR-6825-5p hsa-miR-6826-3p hsa-miR-6826-5p hsa-miR-6827-3p hsa-miR-6827-5p
hsa-miR-6828-3p hsa-miR-6828-5p hsa-miR-6829-3p hsa-miR-6829-5p hsa-miR-6830-3p hsa-miR-6830-5p hsa-miR-6831-5p hsa-miR-6832-3p hsa-miR-6832-5p hsa-miR-6833-3p hsa-miR-6833-5p hsa-miR-6834-3p hsa-miR-6834-5p hsa-miR-6835-3p hsa-miR-6835-5p hsa-miR-6836-3p hsa-miR-6836-5p hsa-miR-6837-3p hsa-miR-6837-5p hsa-miR-6838-5p hsa-miR-6840-3p hsa-miR-6841-3p hsa-miR-6841-5p hsa-miR-6842-3p hsa-miR-6842-5p
hsa-miR-6843-3p hsa-miR-6844 hsa-miR-6845-3p hsa-miR-6845-5p hsa-miR-6846-5p hsa-miR-6847-3p hsa-miR-6847-5p hsa-miR-6848-3p hsa-miR-6848-5p hsa-miR-6849-3p hsa-miR-6849-5p hsa-miR-6850-3p hsa-miR-6851-5p hsa-miR-6852-5p hsa-miR-6853-3p hsa-miR-6853-5p hsa-miR-6854-5p hsa-miR-6855-3p hsa-miR-6855-5p hsa-miR-6856-3p hsa-miR-6856-5p hsa-miR-6857-3p hsa-miR-6857-5p hsa-miR-6858-3p hsa-miR-6859-5p
hsa-miR-6860 hsa-miR-6861-5p hsa-miR-6862-3p hsa-miR-6864-3p hsa-miR-6864-5p hsa-miR-6865-3p hsa-miR-6865-5p hsa-miR-6866-3p hsa-miR-6866-5p hsa-miR-6867-3p hsa-miR-6867-5p hsa-miR-6868-3p hsa-miR-6868-5p hsa-miR-6869-5p hsa-miR-6870-3p hsa-miR-6870-5p hsa-miR-6871-3p hsa-miR-6871-5p hsa-miR-6872-3p hsa-miR-6873-3p hsa-miR-6873-5p hsa-miR-6874-3p hsa-miR-6875-3p hsa-miR-6875-5p hsa-miR-6876-3p
hsa-miR-6876-5p hsa-miR-6877-3p hsa-miR-6877-5p hsa-miR-6878-3p hsa-miR-6878-5p hsa-miR-6879-5p hsa-miR-6880-5p hsa-miR-6881-3p hsa-miR-6881-5p hsa-miR-6882-3p hsa-miR-6882-5p hsa-miR-6883-3p hsa-miR-6883-5p hsa-miR-6884-3p hsa-miR-6884-5p hsa-miR-6885-3p hsa-miR-6885-5p hsa-miR-6887-3p hsa-miR-6887-5p hsa-miR-6888-3p hsa-miR-6888-5p hsa-miR-6889-5p hsa-miR-6890-3p hsa-miR-6890-5p hsa-miR-6891-5p
hsa-miR-6892-3p hsa-miR-6893-3p hsa-miR-6893-5p hsa-miR-6894-5p hsa-miR-6895-3p hsa-miR-6895-5p hsa-miR-7-1-3p hsa-miR-7-2-3p hsa-miR-7-5p hsa-miR-708-3p hsa-miR-708-5p hsa-miR-7106-3p hsa-miR-7106-5p hsa-miR-7107-5p hsa-miR-7108-5p hsa-miR-7109-5p hsa-miR-711 hsa-miR-7110-3p hsa-miR-7110-5p hsa-miR-7111-3p hsa-miR-7111-5p hsa-miR-7112-3p hsa-miR-7112-5p hsa-miR-7113-3p hsa-miR-7113-5p
hsa-miR-7114-3p hsa-miR-7114-5p hsa-miR-7150 hsa-miR-7151-3p hsa-miR-7151-5p hsa-miR-7152-5p hsa-miR-7154-3p hsa-miR-7154-5p hsa-miR-7155-3p hsa-miR-7155-5p hsa-miR-7157-3p hsa-miR-7157-5p hsa-miR-7158-3p hsa-miR-7159-3p hsa-miR-7159-5p hsa-miR-7160-3p hsa-miR-7160-5p hsa-miR-7161-3p hsa-miR-7161-5p hsa-miR-7162-3p hsa-miR-7162-5p hsa-miR-744-3p hsa-miR-744-5p hsa-miR-7515 hsa-miR-758-3p
hsa-miR-759 hsa-miR-760 hsa-miR-761 hsa-miR-762 hsa-miR-764 hsa-miR-765 hsa-miR-766-3p hsa-miR-766-5p hsa-miR-767-3p hsa-miR-767-5p hsa-miR-769-3p hsa-miR-769-5p hsa-miR-770-5p hsa-miR-7703 hsa-miR-7843-5p hsa-miR-7844-5p hsa-miR-7845-5p hsa-miR-7846-3p hsa-miR-7847-3p hsa-miR-7848-3p hsa-miR-7849-3p hsa-miR-7850-5p hsa-miR-7851-3p hsa-miR-7852-3p hsa-miR-7853-5p
hsa-miR-7854-3p hsa-miR-7855-5p hsa-miR-7856-5p hsa-miR-7973 hsa-miR-7974 hsa-miR-7975 hsa-miR-7976 hsa-miR-7977 hsa-miR-7978 hsa-miR-802 hsa-miR-8052 hsa-miR-8053 hsa-miR-8054 hsa-miR-8055 hsa-miR-8058 hsa-miR-8060 hsa-miR-8062 hsa-miR-8063 hsa-miR-8064 hsa-miR-8065 hsa-miR-8066 hsa-miR-8068 hsa-miR-8071 hsa-miR-8072 hsa-miR-8073
hsa-miR-8075 hsa-miR-8076 hsa-miR-8077 hsa-miR-8078 hsa-miR-8079 hsa-miR-8080 hsa-miR-8081 hsa-miR-8082 hsa-miR-8083 hsa-miR-8084 hsa-miR-8085 hsa-miR-8086 hsa-miR-8087 hsa-miR-8089 hsa-miR-8485 hsa-miR-873-3p hsa-miR-873-5p hsa-miR-874-3p hsa-miR-874-5p hsa-miR-875-3p hsa-miR-875-5p hsa-miR-876-5p hsa-miR-877-3p hsa-miR-877-5p hsa-miR-885-3p
hsa-miR-885-5p hsa-miR-887-5p hsa-miR-888-3p hsa-miR-888-5p hsa-miR-889-3p hsa-miR-890 hsa-miR-891a-3p hsa-miR-892a hsa-miR-892b hsa-miR-892c-3p hsa-miR-892c-5p hsa-miR-9-3p hsa-miR-9-5p hsa-miR-920 hsa-miR-921 hsa-miR-922 hsa-miR-924 hsa-miR-92a-1-5p hsa-miR-92a-2-5p hsa-miR-92a-3p hsa-miR-92b-3p hsa-miR-92b-5p hsa-miR-93-3p hsa-miR-93-5p hsa-miR-935
hsa-miR-936 hsa-miR-937-5p hsa-miR-939-3p hsa-miR-939-5p hsa-miR-940 hsa-miR-941 hsa-miR-942-3p hsa-miR-942-5p hsa-miR-943 hsa-miR-944 hsa-miR-95-5p hsa-miR-9500 hsa-miR-96-3p hsa-miR-96-5p hsa-miR-98-3p hsa-miR-98-5p hsa-miR-99a-3p hsa-miR-99a-5p hsa-miR-99b-3p
